transcription regulator inhibitor activity
Xenopus tropicalis, Gene Ontology annotations

A molecular function regulator that inhibits the activity of a transcription regulator via direct binding and/or post-translational modification.

Identifier: GO:0140416
Parent terms: is a molecular function inhibitor activity
Aspect: molecular function
Evidence codes: IBA biological aspect of ancestor; IEA electronic annotation

Genes annotated directly (2):
- taf3 (TATA-box binding protein associated factor 3): enables, IEA
- trib1 (tribbles pseudokinase 1): enables, IEA

Genes annotated directly: enables, IBA (7):
pias1, pias2, pias3, pias4, smad6, smad6.2, smad7
